# myofibrillar myopathy 13 with rimmed vacuoles

Organism: Xenopus laevis
Source: Alliance of Genome Resources disease annotations
Evidence codes: IEA electronic annotation

A myofibrillar myopathy that is characterized by progressive muscle weakness and atrophy usually beginning in adulthood, although rare patients may have earlier onset, even in childhood and that has material basis in heterozygous mutation in the HSPB8 gene on chromosome 12q24.

Associated genes (2):
- hspb8.L (heat shock protein family B (small) member 8 L homeolog): implicated via orthology, IEA based on HSPB8 (Hsa)
- hspb8.S (heat shock protein family B (small) member 8 S homeolog): implicated via orthology, IEA based on HSPB8 (Hsa)

Identifier: DOID:0051045
Synonyms: MFM13; myofibrillar myopathy 13; rimmed vacuolar myopathy
Parent terms: is a autosomal dominant disease; is a myofibrillar myopathy
